# protein-DNA complex

Organism: Mus musculus
Source: Gene Ontology annotations
Aspect: cellular component
Evidence codes: IDA direct assay; IEA electronic annotation; IMP mutant phenotype; ISO sequence orthology; ISS sequence or structural similarity

A macromolecular complex containing both protein and DNA molecules.

Genes annotated directly (18):
- Chd4 (chromodomain helicase DNA binding protein 4): part of, IDA PMID:21245044
- Eya1 (EYA transcriptional coactivator and phosphatase 1): part of, IDA PMID:17785448
- Hesx1 (homeobox gene expressed in ES cells): part of, IDA PMID:12063185
- Hmga2 (high mobility group AT-hook 2): part of, ISS; ISO
- Hoxa11 (homeobox A11): part of, IDA PMID:17785448
- Ikzf1 (IKAROS family zinc finger 1): part of, IDA PMID:21245044
- Jund (jun D proto-oncogene, AP-1 transcription factor subunit): part of, ISO; IEA
- Kcnip3 (Kv channel interacting protein 3, calsenilin): part of, IMP PMID:15746104; ISO
- Kdm5a (lysine demethylase 5A): part of, IDA PMID:18483221
- Med1 (mediator complex subunit 1): part of, ISO; IEA
- Myog (myogenin): part of, ISS; ISO
- Nfe2l2 (nuclear factor, erythroid derived 2, like 2): part of, IDA (existence overlaps response to endoplasmic reticulum stress) PMID:14517290
- Pax2 (paired box 2): part of, IDA PMID:17785448
- Smad3 (SMAD family member 3): part of, IDA PMID:38291338
- Sox12 (SRY (sex determining region Y)-box 12): part of, IDA PMID:18505825
- Suz12 (SUZ12 polycomb repressive complex 2 subunit): part of, IDA PMID:18483221
- Tead4 (TEA domain family member 4): part of, IDA PMID:22529382
- Trex1 (three prime repair exonuclease 1): part of, IDA PMID:25848017

Genes annotated directly: part of, IEA; ISO (18):
- Ddit3 (DNA-damage inducible transcript 3)
- Fos (Fos proto-oncogene, AP-1 transcription factor subunit)
- Gata1 (GATA binding protein 1)
- Jup (junction plakoglobin)
- Max (Max protein)
- Nfya (nuclear transcription factor-Y alpha)
- Nfyb (nuclear transcription factor-Y beta)
- Nfyc (nuclear transcription factor-Y gamma)
- Npm1 (nucleophosmin 1)
- Nupr1 (nuclear protein transcription regulator 1)
- Polr2h (polymerase (RNA) II (DNA directed) polypeptide H)
- Prkdc (protein kinase, DNA activated, catalytic polypeptide)
- Rad51 (RAD51 recombinase)
- Rad52 (RAD52 homolog, DNA repair protein)
- St18 (suppression of tumorigenicity 18)
- Top1 (topoisomerase (DNA) I)
- Xrcc5 (X-ray repair complementing 5)
- Zbtb17 (zinc finger and BTB domain containing 17)

Genes annotated directly: part of, ISS; IEA; ISO (4):
Ctnnb1, Gtf2b, Nkx2-5, Tbx5

Genes annotated directly: part of, ISO (17):
Atf6b, Cdc5l, Cdc5lrt8, Cdc5lrt9, Ep300, Esr2, Hhex, Hnrnpk, Lef1, Myocd, Nfe2, Parp1, Rbpj, Sp1, Sp3, Tcf7l2, Xrcc6

Further genes annotated to more specific terms (162):
H3f3c, Mphosph8, H2az2, Pot1b, H4c1, H2bc18, Noc2l, Vps72, Sphk2, Gins2, Terb1, Glyr1, Gins4, H1f4, H3c13, Xpa, H2al1n, Pola1, Kat6b, H2ac8, H2ac6, Wdr18, Srcap, Prpf19, Tnp2,
Actb, H2ac10, Pold1, H2bw2, Smarcal1, Mcm6, Mcm3, H2ap, Mbtd1, H2ac22, Recql5, H2bc14, H1f5, H2ac23, Slc5a8, Tonsl, Orc3, Morf4l1, H2al1a, Terf2, Acd, H2ac1, Actr6, Macroh2a1, Ercc5,
Brf2, H1f2, H2bl1, Ten1, Bcas2, Actl6a, Cenpa, H2bc12, H2ac15, H2bc22, H2ac21, Mcm7, Trrap, H2bc1, Polr2m, Rpa2, Pold3, H2ab3, H2bc26, Prim1, H2bc9, Prm1, H2al1m, Pold4, Dmap1,
Myzap, Tnp1, H1f8, H1f10, H2ac20, H2bc21, Ctc1, H2al1b, Gtf2h3, H2ax, Terf1, Mcm4, Taf10, Pola2, Gtf2a1, H2al1e, Rpa1, Znhit1, Rag1, H2ac12, Brf1, Donson, Morf4l2, H2al1k, Ep400,
H1f3, Plrg1, H1f9, Rprd2, Mrgbp, Mcm5, Rprd1a, Yeats4, Ing3, H2az1, Kdm1b, Meaf6, H2al1j, Irf4, H2ac11, E2f6, H1f0, H2ac7, H2ac4, Prim2, Rpa3, Gins3, Ruvbl1, Tinf2, Macroh2a2,
Helb, Pold2, H2bc27, Cdc45, Pot1a, Tcf3, Rag2, H1f1, H2ac24, Epc1, H2ac13, Rprd1b, Rpap2, H1f6, Ruvbl2, H2al1o, Mcm2, Gins1, Hp1bp3, H3c1, Kat6a, Ercc3, H2bc3, H2ac25, H2ab1,
H2al2a, H3f4, H2aj, Slf1, Shprh, Terf2ip, Brd8, Epc2, Stn1, H2ab2, Kat5, Tgm2

Identifier: GO:0032993
Synonyms: DNA-protein complex
Parent terms: is a protein-containing complex
Child terms with annotated genes: telomere cap complex (11); nucleosome (101); replisome (24); DNA replication preinitiation complex (13); pre-replicative complex (2); DNA recombinase complex (2); transcription preinitiation complex (14)
